Set: beta1
Organism: Homo sapiens
Source: Harmonizome dataset Phosphosite Textmining Biological Term Annotations
Set type: biological term
Association: protein-biological term associations by occurrence of biological term in abstracts of publications describing phosphosite on protein
Measurement: association by text-mining

Genes (64):
- SMAD2 (SMAD family member 2)
- TBC1D4 (TBC1 domain family member 4)
- RPS6KB1 (ribosomal protein S6 kinase B1)
- RB1 (RB transcriptional corepressor 1)
- ESR1 (estrogen receptor 1)
- GABRB3 (gamma-aminobutyric acid type A receptor subunit beta3)
- FXYD1 (FXYD domain containing ion transport regulator 1)
- AKT1 (AKT serine/threonine kinase 1)
- GABRB1 (gamma-aminobutyric acid type A receptor subunit beta1)
- LCP2 (lymphocyte cytosolic protein 2)
- ZAP70 (zeta chain of T cell receptor associated protein kinase 70)
- IGF1R (insulin like growth factor 1 receptor)
- KDR (kinase insert domain receptor)
- MAPK1 (mitogen-activated protein kinase 1)
- GUCY1B1 (guanylate cyclase 1 soluble subunit beta 1)
- IRS1 (insulin receptor substrate 1)
- CREB1 (cAMP responsive element binding protein 1)
- PRKAB1 (protein kinase AMP-activated non-catalytic subunit beta 1)
- ASAP3 (ArfGAP with SH3 domain, ankyrin repeat and PH domain 3)
- PAK1 (p21 (RAC1) activated kinase 1)
- CASR (calcium sensing receptor)
- CRKL (CRK like proto-oncogene, adaptor protein)
- ACAP1 (ArfGAP with coiled-coil, ankyrin repeat and PH domains 1)
- NF2 (NF2, moesin-ezrin-radixin like (MERLIN) tumor suppressor)
- RACK1 (receptor for activated C kinase 1)
- GNB1 (G protein subunit beta 1)
- INSR (insulin receptor)
- PLCB1 (phospholipase C beta 1)
- BAD (BCL2 associated agonist of cell death)
- JUN (Jun proto-oncogene, AP-1 transcription factor subunit)
- SGK1 (serum/glucocorticoid regulated kinase 1)
- PRKAA1 (protein kinase AMP-activated catalytic subunit alpha 1)
- ITGB1 (integrin subunit beta 1)
- NREP (neuronal regeneration related protein)
- ACACB (acetyl-CoA carboxylase beta)
- SPTBN1 (spectrin beta, non-erythrocytic 1)
- GNAZ (G protein subunit alpha z)
- SRC (SRC proto-oncogene, non-receptor tyrosine kinase)
- LAT (linker for activation of T cells)
- ERBB2 (erb-b2 receptor tyrosine kinase 2)
- MAPK3 (mitogen-activated protein kinase 3)
- GSK3A (glycogen synthase kinase 3 alpha)
- FOXO3 (forkhead box O3)
- BRCA1 (BRCA1 DNA repair associated)
- MTOR (mechanistic target of rapamycin kinase)
- GNG12 (G protein subunit gamma 12)
- UPF1 (UPF1 RNA helicase and ATPase)
- CACNB2 (calcium voltage-gated channel auxiliary subunit beta 2)
- PTK2 (protein tyrosine kinase 2)
- GSK3B (glycogen synthase kinase 3 beta)
- ACACA (acetyl-CoA carboxylase alpha)
- PXN (paxillin)
- RPTOR (regulatory associated protein of MTOR complex 1)
- SMAD3 (SMAD family member 3)
- RPS6KB2 (ribosomal protein S6 kinase B2)
- EGFR (epidermal growth factor receptor)
- FOXO1 (forkhead box O1)
- DDI2 (DDI proteasomal shuttling factor 2)
- VIM (vimentin)
- PRKAB2 (protein kinase AMP-activated non-catalytic subunit beta 2)
- MAPK14 (mitogen-activated protein kinase 14)
- PRKAA2 (protein kinase AMP-activated catalytic subunit alpha 2)
- ITGB3 (integrin subunit beta 3)
- PSMB6 (proteasome 20S subunit beta 6)
